Pathway: g-Secretase Mediated ErbB4 Signalling Pathway
Species: Homo sapiens
Database: PathWhiz, Enrichment Map gene sets
Identifier: PW122231

Genes (6):
- ADAM17 (ADAM metallopeptidase domain 17)
- ERBB3 (erb-b2 receptor tyrosine kinase 3)
- ERBB4 (erb-b2 receptor tyrosine kinase 4)
- NRG2 (neuregulin 2)
- PRKCA (protein kinase C alpha)
- PSEN1 (presenilin 1)
